Organism: Danio rerio
Source: FishEnrichr library GO Molecular Function 2018
Set type: genes annotated to a Gene Ontology molecular function

Genes (10):
- pik3c2a (phosphatidylinositol-4-phosphate 3-kinase, catalytic subunit type 2 alpha)
- pik3c2b (phosphatidylinositol-4-phosphate 3-kinase, catalytic subunit type 2 beta)
- pik3c2g (phosphatidylinositol-4-phosphate 3-kinase catalytic subunit type 2 gamma)
- pik3c3 (phosphatidylinositol 3-kinase, catalytic subunit type 3)
- pik3ca (phosphatidylinositol-4,5-bisphosphate 3-kinase, catalytic subunit alpha)
- pik3cb (phosphatidylinositol-4,5-bisphosphate 3-kinase, catalytic subunit beta)
- pik3cd (phosphatidylinositol-4,5-bisphosphate 3-kinase, catalytic subunit delta)
- pik3cg (phosphatidylinositol-4,5-bisphosphate 3-kinase, catalytic subunit gamma)
- si:rp71-17i16
- zgc:158659 (zgc:158659)

Gene set: 1-phosphatidylinositol-3-kinase activity (GO:0016303)
